# hsa-miR-126

Organism: Homo sapiens
Source: Harmonizome dataset TargetScan Predicted Nonconserved microRNA Targets
Set type: microRNA
Association: target gene-microRNA associations predicted using nonconserved miRNA seed sequences
Measurement: association by computational motif search

Genes (18):
PARP16 PMM1 SLC41A2 TNFRSF10B PIK3R2 MICAL3 LARP6 ZBTB35 SOX2 ARMCX1 F8A1 STX12 SLC15A4 ZNF813 CDKN2AIP KCNJ1 ITIH5 PKD2

Link: http://www.targetscan.org/cgi-bin/targetscan/vert_70/targetscan.cgi?mirg=hsa-miR-126
